Organism: Homo sapiens
Source: ChEA3 tissue library, adipose
Content: genes co-expressed with the factor in samples of this tissue

Co-expressed genes (300):
ADIPOR1P2, RHOQP2, AC104389.2, RP11-162A23.5, RPL5P22, RP11-349N19.2, RPL37AP1, MTCO1P53, RP11-1074O12.1, VPS26BP1, RBMS2P1, HNRNPA3P3, ACP4, CTD-3148I10.9, AC104389.1, RP11-114M5.1, RP1-179P9.3, CTD-2647E9.1, CCDC83, GYPB, XKR5, SPATA22, RP11-545A16.3, SYN1, OLA1P2,
ADGRG5, PMS2P4, CDKN2D, TMT1B, MVB12B, AC006486.9, CTD-2349B8.1, HMGN2P46, S1PR4, FEZF2, H2BC7, SNX29P2, GYPE, RP11-104C4.6, LCN15, PTPRCAP, PVRIG, MIOS, ARVCF, HBD, FAAP24, ZNF696, MSH5, TAF1A, PUS7,
SP140L, HBG1, H2BC15, RP11-192H23.4, ZNF473, BORCS8-MEF2B, TIGD6, ZSCAN12, RP11-677N16.1, ZNF726, ZXDA, TRIM58, LIPT1, MLLT3, NPHP1, ZNF169, CCDC28B, ALKBH4, TOP6BL, RPL30P14, ZNF830, DCK, AC093838.4, PAQR4, CLYBL,
DRAXIN, SPRY3, GLB1L, AC240274.1, ZNF212, NAF1, WDR62, NDUFAF6, RP11-1070B7.3, YDJC, DNAAF1, ARHGEF39, PHOSPHO1, GPAA1P2, ADAMTSL5, RP11-382A20.3, RHOXF2B, DIPK1B, TREM1, CPAP, RNASEH2A, AREG, TAFAZZIN, LGI2, DEDD2,
KIAA1549, DNAJA4, TSPOAP1, FAM221A, PHLDB3, GMPR, TYW2, RNLS, H2AX, NPIPA8, H4C5, RCOR1, LINS1, ANKRD54, ZNF777, NANOG, DCUN1D1, H2BC18, ZC2HC1C, TZMP1, RP5-862P8.2, RHD, GRAMD4P3, ATP4A, USP28,
ATCAY, TXNRD3, NOG, NBPF26, SNCA, RRP7A, POC1B-GALNT4, WDR13, PLA2G4E, PLAGL2, FAM117A, GTF2H1, TEKT4P2, TTR, CLN8, HSD3BP5, CHAF1A, SHARPIN, A1BG, PGM2L1, MRM2, SLF2, PTGER2, NBPF15, PLEKHH3,
AMACR, RTEL1, H3C10, FKBP3, RNF20, MKRN1, COG8, ARID3B, VAV1, TXNL4A, ATXN7L1, SIRT3, GMIP, SLMAP, DNAJC17, MED11, ZNF850, EEF2KMT, WBP1, PLEKHA6, BTRC, ZNF717, TVP23C, BCL7B, RTTN,
TRNAU1AP, KIAA1143, RAB5A, RP11-568K15.1, WDR73, KCND2, PHACTR1, PALM2AKAP2, B9D2, CDH12, ST3GAL3, PLGRKT, DOK1, RPIA, ABAT, ZNF767P, IKZF4, ELP4, YIPF4, SETD6, TFIP11, RANGRF, DCAF12, DDX51, DHX58,
WDR37, SLC36A4, PDCL, HS3ST1, TOP3A, YY1, H2BC6, USP37, HCCS, RAB11FIP4, CYTH2, ZDHHC15, PNO1, TBC1D31, MRPL22, C12orf57, CCDC200, RGS10, CDKAL1, LRP8, RP11-507K12.1, GRAP2, TMEM220, H3C15, H3C14,
HES7, STXBP3, C15orf61, RETREG3, TNFSF14, RUNDC1, MED28, EXOSC8, VPS9D1, HLA-DMB, LIMD2, UNC13D, CARF, CWC22, EIF2S2P4, AGPAT4, H2BC8, GPHN, TATDN1, DYNC2LI1, NFATC2IP, DHX57, FPR2, REPS1, AKR1A1,
LIX1L, SMG1P4, NEDD1, CRIPAK, SIAE, RFWD3, TXNDC16, C15orf40, TMEM107, PPP6R2, WDR70, WDR91, LEO1, ZBTB43, H4C16, CCDC28A, UBXN7, SDE2, DPH5, TMEM87A, RFX3, WDR90, JMJD6, ZNF302, SIRT5,
BBIP1, ADCK2, RNF166, SSH3, AXIN2, SUFU, TNPO2, C9orf78, SIRAL1, XPNPEP2, LINC01347, RHOF, ZNF345, WHAMM, ZNF557, NT5C3A, BMAL1, LSM7, PRELID3B, TMEM165, H2BC21, SANBR, PTGER4, NUP85, USP20

Transcription factor: KLF1 (KLF transcription factor 1)
